# PLA2G12A

Organism: Homo sapiens
Source: miEAA, NPInter mature

microRNAs (44):
- hsa-miR-30c-1-3p
- hsa-miR-545-3p
- hsa-miR-551b-3p
- hsa-miR-15a-3p
- hsa-miR-30e-3p
- hsa-miR-362-3p
- hsa-miR-587
- hsa-miR-200c-3p
- hsa-miR-765
- hsa-miR-892a
- hsa-miR-7-1-3p
- hsa-miR-219a-2-3p
- hsa-miR-135a-3p
- hsa-miR-424-3p
- hsa-miR-30a-3p
- hsa-miR-429
- hsa-miR-134-5p
- hsa-miR-7-2-3p
- hsa-miR-3122
- hsa-miR-1243
- hsa-miR-4298
- hsa-miR-1228-3p
- hsa-miR-3065-3p
- hsa-miR-15b-3p
- hsa-miR-4291
- hsa-miR-195-3p
- hsa-miR-16-1-3p
- hsa-miR-942-5p
- hsa-miR-452-3p
- hsa-miR-3133
- hsa-miR-2054
- hsa-miR-497-3p
- hsa-miR-187-3p
- hsa-miR-149-3p
- hsa-miR-200b-3p
- hsa-miR-30b-3p
- hsa-miR-548d-3p
- hsa-miR-219a-1-3p
- hsa-miR-30d-3p
- hsa-miR-1302
- hsa-miR-633
- hsa-miR-1183
- hsa-miR-3163
- hsa-miR-3118
